# cytosine C-5 DNA demethylase activity

Organism: Sus scrofa
Source: Gene Ontology annotations
Aspect: molecular function
Evidence codes: IBA biological aspect of ancestor; IEA electronic annotation

Catalysis of the reaction: methyl-dCpdG DNA + H2O = dCpdG DNA + methanol. This reaction is the hydrolytic removal of the methyl group on the 5 position of cytosine in DNA.

Genes annotated directly (1):
- ALKBH2 (alkB homolog 2, alpha-ketoglutarate dependent dioxygenase): enables, IBA; IEA

Identifier: GO:0051747
Synonyms: DNA methyltransferase activity acting on cytosine C-5
Parent terms: is a hydrolase activity; is a DNA demethylase activity
